HP_DECREASED_CIRCULATING_PREALBUMIN_CONCENTRATION
Homo sapiens, MSigDB 2026.2.Hs, Human Phenotype Ontology

Decreased circulating prealbumin concentration. The concentration of prealbumin in the blood circulation is below the lower limit of normal. []

Exact source: HP:0031085

Members (6):
- NOS1 (nitric oxide synthase 1)
- HLA-DQA1 (major histocompatibility complex, class II, DQ alpha 1)
- TAFAZZIN (tafazzin, phospholipid-lysophospholipid transacylase)
- FOXP3 (forkhead box P3)
- CRLF1 (cytokine receptor like factor 1)
- HLA-DQB1 (major histocompatibility complex, class II, DQ beta 1)
